um2
Caenorhabditis elegans, WormBase anatomy annotations

Uterine muscle 2

Identifier: WBbt:0004856
Parent terms: is a uterine muscle, type 2

Genes expressed here (1):
- unc-53 (Adapter protein unc-53;Calponin-homology (CH) domain-containing protein): WBPaper00005353
